Organism: Bos taurus
Source: Gene Ontology annotations
Aspect: biological process
Evidence codes: IBA biological aspect of ancestor; IEA electronic annotation; ISS sequence or structural similarity; NAS non-traceable author statement

Genes annotated directly (3):
- GNAT1 (G protein subunit alpha transducin 1): involved in, NAS PMID:2538446
- GUCA1A (guanylate cyclase activator 1A): involved in, ISS
- OPN5 (opsin 5): involved in, IEA

Genes annotated directly: involved in, IEA; IBA (4):
OPN1LW, OPN1SW, RGR, RHO

Genes annotated directly: involved in, IBA (6):
- CABP1 (calcium binding protein 1)
- CABP2 (calcium binding protein 2)
- CABP4 (calcium binding protein 4)
- CABP5 (calcium binding protein 5)
- GPR88 (G protein-coupled receptor 88)
- RRH (retinal pigment epithelium-derived rhodopsin homolog)

Further genes annotated to more specific terms (5):
CHRM1, GNAT2, GNA11, GNAT3, PDE6C

GO term: phototransduction
The sequence of reactions within a cell required to convert absorbed photons into a molecular signal.
Identifier: GO:0007602
Parent terms: is a signal transduction; is a detection of light stimulus
Child terms with annotated genes: phototransduction, visible light (7); phototransduction, UV (1); G protein-coupled opsin signaling pathway (4)
